Organism: Homo sapiens
Source: ENCORI (starBase), predicted sites supported by Argonaute CLIP-seq

Targets (1217):
RHBDL1, STIM1, SNRNP200, MTERF4, PDE4D, PABPN1, TRIM44, CDK5R1, CDC14B, SMNDC1, FNBP1L, HEG1, PPIF, MTAP, OPLAH, ZBTB34, ENSA, MAPK14, P2RX5-TAX1BP3, WDR5, NPTXR, AMMECR1L, CASKIN2, MLF2, ZBTB39,
REEP4, STX3, CDCA5, GAA, STK10, DSTN, KMT2D, CRIP2, PCDHGA10, WEE1, PIGY, PIM1, SRF, MTURN, SSX2IP, WWC3, KCTD21, YOD1, EEIG1, TMEM260, CREBZF, ADAMTS4, DNMT3A, EXTL3, UBN2,
WIPI1, RAC3, LIMK2, NRP1, RNF40, KPNA4, NKAPD1, ZNF37A, SCN4B, GJA1, ABHD2, ZNF200, TSPAN14, KCNMB4, CD81, ZBED6, C21orf91, WIPF1, SIRT6, IGFBP5, KIAA1217, PLOD1, SACS, NDOR1, SLC60A2,
PARD6B, LINGO1, NAP1L4, SEMA4C, NHERF1, PCDHGC5, SNX33, TRMT2A, ATXN7, DVL3, ZNF609, TIMM10B, MVD, CTNNB1, FLOT2, MPZL1, PNISR, CHST14, CEP104, THRB, NR3C1, NUP43, B3GALT6, PLEKHH1, TRAM2,
RNF138, ABHD15, EMP1, AMER1, DPH2, SNX27, SECISBP2, PRTG, HSPH1, ESR1, XIAP, KCTD10, SLC6A9, FBXO30, TRAPPC14, USP31, RIMS3, AMMECR1, PHF5A, PCDHGA3, CYTH3, ZNF207, UBL4A, RAPGEFL1, SMARCD2,
SENP2, CDKN2A, CHM, FANCG, RNF157, MMP14, PCDHGB5, PAK2, DPAGT1, MSI2, ARF5, WDR82, HNRNPUL2, MKLN1, PRRG4, F11R, SMCR8, CREB3, PRKAR2A, ESYT2, ZBTB46, PCDHGC3, MEF2A, THRA, MOBP,
COL5A1, RAP2A, TRPS1, CYB5R3, CUL1, SH3GLB2, ZNF629, NIPAL3, TLK1, ATPAF1, CALM1, BLTP2, RALGAPB, METAP2, TRIM22, ATP6V1C1, BNIP3L, SLC75A1, HCFC1, ITGA2, TMEM47, SLC24A2, TP53INP2, SBNO2, C1orf198,
PIP5K1C, GPR137C, AC087289.3, EPDR1, HIPK2, SEC14L1, FAM107A, STK4, BCL2L2, SIRPA, TUBB3, CYB561D1, RREB1, GOLGA2, SLC6A6, PDXK, GNAI2, YKT6, PIK3AP1, MET, MORF4L2, KIAA0513, CDC25B, FN1, B2M,
PIP4K2A, IFNLR1, RFT1, NIBAN2, HECTD1, LSP1, AL031708.1, CDS2, PPM1F, DMWD, MRPS27, PLXNA1, PPFIA1, FRAT2, SCAMP4, FERMT2, TMED4, MAPK8IP1, ADARB1, SPINT1, SLC39A1, ZC3H11A, ZDHHC20, PCDHGA1, STAT3,
GLI4, CD34, TTLL12, SMIM14, TMEM248, RIC8A, CDC42EP4, P2RY11, ARHGEF17, CAMK2N1, PRRT2, FRS2, KDM4A, NUAK2, ZSWIM8, HYOU1, INSIG1, TOMM20, CCNY, ZNF217, KLHL12, HDHD2, IFFO1, FAM169A, TMEM100,
ALG10, ZNF664, NUP210, MSH6, PCDHGA8, UBE4A, RNASEK-C17orf49, LCOR, AGPAT4, ZNF81, CLUH, MOB3A, RNF144B, ERI3, GOLT1B, BICC1, PPARGC1B, DAG1, B4GALT5, TGDS, ACTG1, OTUD4, MLLT6, PCDHGB3, MEF2D,
GFRA1, DYNLL2, CNOT6L, H1-0, MORC3, MXD1, ATAD2, RTL8A, KLF16, JOSD1, BAG3, SERINC3, PHLPP2, ARL2, TSPAN15, TNPO3, PCBD1, RNF185, EIF5, ROBO4, CAMSAP2, ANKRD13A, MEN1, PLAGL2, IFITM10,
UBE2Z, APMAP, RC3H2, SLC19A2, KNL1, GDI1, KMT2A, MBP, L3HYPDH, SETX, NFIA, RNASEK, NAXD, PITPNA, FOXK1, PRPF19, RMND5A, HIPK1, CABLES1, NUDCD3, RBL2, ZNF430, PCDHGB7, TIMP2, RIMS4,
PURA, CRKL, PHC2, ADGRL1, PDRG1, CDC42SE1, FBRS, PDZD4, UBE2I, RPL28, CYTL1, SCRN1, ABL2, DNAJB4, FBXW7, BOD1, ARRB1, HSPB7, GRPEL2, RTL8B, OXCT1, RBFOX2, HEY1, CNOT1, IGF2R,
TOP3A, MRPL54, SHISA5, XYLT2, KLF10, PSD4, ERVK3-1, ZFAND5, DDX42, AZIN1, PRRC1, HNRNPA3, GLCE, CPSF7, QPRT, RAB35, DNAJC16, VANGL2, PTPMT1, PDLIM3, AL353795.4, ZNF784, ITM2C, GGA2, H3-3B,
NUCKS1, IPO4, WDTC1, ITM2B, TNPO1, LRPAP1, RAP1B, SH3BP5, SH3PXD2A, QSER1, GSKIP, SPEN, PDCD2, SLC7A6OS, NFE2L1, PSMD3, FAM47E-STBD1, CERK, DGKQ, PRMT6, HOXC11, IRF1, CASC3, THBD, CAPN15,
RBM5, LUC7L3, PCDHGB4, PTAR1, FZR1, DICER1, DESI2, SREBF1, ARFGAP1, JPT2, RNF216, SF1, FBXL16, AC007192.1, CDK8, ARID3B, CNTNAP1, LARP4B, ASXL2, IRS2, MGAT3, DIPK1B, SLC39A10, PIKFYVE, UNK,
PCDHGA6, CAV1, AEN, C11orf68, ORMDL3, SNN, REPIN1, FOXN3, HSPA4, HOXC13, GNS, GDA, LZTFL1, KCTD12, YARS1, CSNK1G3, ZNF639, PPP1CB, C1QB, PKN2, BCL2L12, PRKAA2, GUCD1, UHRF2, EGLN3,
AC068580.4, COL6A1, IFRD2, SZRD1, TXLNG, AGO1, SLC25A38, AGFG1, ASB13, RBM33, CCDC124, RUBCNL, VPS4A, INO80, ALG11, LHFPL2, URB2, CDKN1B, AK2, TSC22D3, SURF4, DDX6, TGFBR1, PPM1G, ALDH1A3,
CHD6, RHOT2, ZNF507, MAP4, MYO1B, TNFAIP8, PAGR1, ARPP19, PSAP, EMD, ZNRF2, CTTN, ATG13, POR, LAMP1, PLEKHG5, ACTR1B, VEGFB, AGRN, DPP3, WWP1, SIK1, ZNF74, SHC1, TLCD5,
AL358472.7, COLGALT1, TGFBR3, PTPA, SMUG1, NAV2, TAX1BP3, CAMKK2, GCC1, AC020915.4, HNRNPU, STARD4, DCUN1D3, WDFY3, GRWD1, PPP1R9B, BRCA1, PCDHGA2, SYNGR2, EDC3, CELF1, JUP, HEXA, ADAMTS1, PPIB,
ELOVL1, CRAMP1, CALD1, GOLPH3L, MAPK3, UBE3C, MYRF, UBE2G2, AASDHPPT, ZBTB40, ERO1B, SESTD1, ZNF451, RASSF3, CAMTA2, ERBIN, VASH1, PEG10, LRP10, RNF34, FAM124B, PAWR, ARL1, TNFRSF12A, GNL3L,
ARHGAP29, SIPA1L3, MGLL, SECISBP2L, PCDHGB6, STOM, BCL2L13, ACTB, POLR3D, MLLT1, PCIF1, PRKCB, CBLN2, XRCC3, GATA2, SPRYD3, KLHL28, CAPZA1, PCDHGA11, TOMM34, WBP2, CLCN7, NPEPPS, IFNAR1, RTN3,
C6orf89, HSF1, FOXJ3, RHOA, TNKS, SENP3-EIF4A1, HS2ST1, ATXN1, PNO1, CACFD1, JAG1, SMO, PERP, B4GALT3, CLCN5, PACS1, SLC2A1, CSNK1G1, KCTD2, UBE2F-SCLY, CELSR3, SH3BP2, LARP1, NBEA, TMEM250,
CDKN1A, CGGBP1, TAOK2, ACAP2, RIMOC1, ITCH, MARK2, SPATA33, BTG2, PTK7, RDH11, TMOD3, UTP14C, SPSB1, ZNF395, CHRNA2, CEMIP2, B4GALT6, CDC42BPA, BACH1, ALDH3A2, CRTC3, PCDHGA5, ACADM, GPT2,
DNAJC11, TUB, GPAM, MECP2, C8orf33, URM1, KLHL21, SRSF1, PCDHGA7, BMF, BTBD9, ARHGAP12, ITPR3, RAB31, PIK3R2, BST2, SEC61A1, AGTRAP, ABITRAM, PTBP2, PTGFRN, USP46, SCD, CHSY1, PPP1R14B,
ATP2B1, KXD1, SCLY, CALCOCO2, GTF3C3, DCAKD, GPR107, LRP1, MOB1B, EPG5, KDM3B, NFIX, COX4I1, E2F5, LIN7A, DNAJB1, LPCAT1, NUP50, NEO1, ABCB8, AKT2, CMTM4, ZC3H4, RAB4B-EGLN2, GIT2,
SCOC, LASP1, EFNA5, LTBP3, PTGER4, HGS, SLC35A4, ARHGDIA, VTA1, TFRC, SPECC1L, ALDH3B2, TNRC6B, FKBP8, ATP6V0E2, ZFAND6, AAR2, CEBPG, PEAK1, FNDC3B, UBE2R2, POFUT1, SMARCAD1, PPP1R35, NFIB,
XPNPEP3, IL6ST, TIMM17B, TMEM170B, DDX17, SUSD6, STK35, C1QTNF6, ZNRF3, TGOLN2, CNKSR3, FOXN2, ELOVL6, SLC39A13, PCYT2, PCDHGA9, ARL4A, UBE3B, TRAF4, SOX5, MAP3K3, NACC2, ONECUT2, GINM1, ZNF618,
PPP1R15B, TNFRSF10B, RLF, CGN, SLC4A7, PTTG1IP, NECAB3, FGFR1, PEX19, REST, HSPB8, CTDSP1, SELENOS, SLC7A6, CASP7, ST3GAL2, MAPRE1, SCNN1A, BRWD1, ANKRD52, VPS41, ETS1, SLC7A1, SH2B1, HCLS1,
PCDHB9, GABRA1, TMPO, ZBTB5, ARF3, PSME3, IDH3A, CHPF, TIMCC, CALU, TRIM68, ZXDB, ASH1L, ACSL1, ZBTB7B, AP1S3, LAPTM4A, UBXN7, TINAGL1, CIAO2B, DIXDC1, ADCY1, BMPR2, LITAF, INPP5F,
BLCAP, ZC3H7B, ATP1A1, ZDHHC7, KLF3, MVB12B, TBX2, TPM3, TRIB1, NUDC, NECTIN2, RPTOR, SLC38A1, CIAPIN1, SSH3, NRBP1, AGFG2, SMARCD1, ZNF226, PPP3R1, TMEM33, BEND4, DHX37, STAU1, ICMT,
POLR1F, MAFG, NCAM1, TAF11, PLCD3, SLC5A3, ADCY6, SS18L1, NPTN, RHOC, LHFPL6, TTYH3, CORO1C, TANC2, AMT, DNAJB6, VTI1A, PPP6R3, ERF, LPAR3, PODXL, BACC1, SLC68A1, ATP11B, SMG5,
GNPTAB, C8orf58, MARCHF6, ABLIM1, PI4K2A, RFX7, TRAK1, ALPK3, FLYWCH2, AAK1, BCL7A, CYB5B, PYURF, DOLPP1, GNB2, CERS6, SLC31A1, PTGS1, RAB5B, ZHX3, NXPH1, SDHAF2, FJX1, TMEM54, TECPR2,
ANTXR2, RGS16, SEMA7A, PSMC3IP, TBC1D10B, GNB1, LIMK1, PLEC, VPS37B, CHD5, LRP8, C1orf116, PRDX6, TXNL4A, AMFR, LSS, LUZP1, METTL2B, RAB1B, N4BP1, SEC62, TBC1D5, BSG, ABCA3, FBXL17,
SLC30A7, CSNK1E, CYB561, AFF4, PCDHGA4, CRTC2, ATP6AP1, SBK1, RPL22L1, CCDC47, HMGCS1, PKIA, MRPL38, PFN1, M6PR, TXNRD1, ZYX, JMJD4, HOMER2, LMBR1L, STX12, CCNJ, PINK1, PPCS, CBFB,
NECTIN1, CNOT9, PAFAH1B1, FANCE, PNPO, SERPING1, COPS8, LRP6, PEDS1-UBE2V1, TMBIM1, SETD2, PDLIM7, NT5DC3, SH3BP4, ATF5, PCDHGA12, DNAJA4, SLC35F6, BCL9L, WDR26, CACNG8, KDELR2, RPL23A, DNAJB12, LDLRAP1,
TMEM43, CHUK, PCDH1, TICRR, UNKL, B4GAT1, ACLY, SLCO5A1, SKP1, EPHA2, PTPN1, NDST1, HMGA1, CDK14, CSRP1, ERG28, TAGLN2, TNPO2, HIC2, MAD2L2, GINS3, SLC6A17, OAZ2, ADAM19, SDC4,
EML1, STC2, ACTR6, ZNF512B, ZNF518A, NUP155, SEMA4B, MRPL49, ZNF862, NCS1, NCDN, BIRC5, DSTYK, JMY, SLC2A13, MLX, FZD5, ARHGAP1, SGPL1, ATXN7L3B, SLC6A15, KIF21A, BCL2L2-PABPN1, FAM120AOS, ESRRA,
MFSD12, PCDHGC4, DNAJA3, CAMLG, IPO9, NCAPD2, ACSL4, SLC37A3, POMK, GOPC, GPX7, PRKAB2, FAM180A, MKNK2, ZNF436, OSBP2, RNF166, ZNF768, EPB41, VOPP1, TTC3, TATDN2, MTF1, TMEM80, CTNS,
GPRC5B, TMEM181, USP25, RXRA, CPEB3, NAGPA, NXF1, PCDHGB2, TMED8, CLDN11, ZCCHC24, ZNF516, IGF2BP1, CYLD, ATP11A, GPM6B, ACADS, WDR43, GUCY1A2, KDM2B, FHL1, NAV3, CFL2, PPM1L, MCFD2,
POMP, ABCC5, TMEM14C, MBD3, MAX, CNOT6, SLC25A39, MCL1, ESPL1, RNF44, KCTD15, FEM1A, CCND2, AQP4, FST, CHAF1B, PRKAA1, TIPARP, UBE2V1, DLG3, ASB7, TMEM106B, CXCL5, KREMEN1, CREB3L2,
CCDC137, IL6R, PKD1, SOX4, TOP1, FOXO3, ZFP91, DKK3, SEL1L, KCTD20, CCDC97, SAE1, ZNF740, EGLN2, ZC3H10, MAP3K1, SLC36A1, BAG1, FAM219A, GSTM3, GTF2B, LRATD2, EDEM1, POGK, ACACA,
NLGN2, ARHGEF2, GPD1L, MFN2, DUSP2, TMED10, PDLIM5, PREP, UBALD2, MYO18A, PVR, RCC2, AC015813.2, CLEC11A, PPP1CA, TM9SF4, NFAT5, EIF4A1, PRR14L, SPIN1, H3-7, ATP1A2, UROS, TMUB2, GMEB2,
PAG1, IGF1R, RAB22A, ZMAT3, QSOX1, NACC1, CLIC4, SPINT2, EFNB2, TEAD1, BSDC1, SQSTM1, DBNL, THOP1, MRPS25, NSD1, SLC1A5, ARPC5L, SPNS1, FUT8, TWF2, VPS36, ANKS6, SEC24C, SNX6,
GID8, ZNF652, PAXBP1, UBE2G1, AFAP1, SET, NUDT21, ACVR2B, CCR7, MCRS1, PPP1R16B, EIF1AX, TSC22D2, MIDN, AGO2, HMGCR, DYNLT3, RBM12, PHPT1, IFT54, GANAB, WWC1, DBN1, AC104452.1, B4GALT1,
STX6, DCTN1, DPM2, BHLHE40, FAF1, TBC1D22B, AFMID, COPS7B, RANBP10, PAQR3, NEK9, FXYD5, KIDINS220, DCAF7, TMEM245, ITGB8, PPP1R14C, SLITRK5, HS6ST3, CKAP4, ANKRD13B, YME1L1, PRMT2, HNRNPUL1, BRI3BP,
GATAD2A, SLC1A4, FBXL19, PARP1, NOTCH3, NEMP1, KATNAL1, SLC46A1, RCE1, HMGXB4, ZNFX1, IGF2BP2, AQP3, GLUL, AC092143.1, AEBP2, NTN1, RCHY1, IFIT2, PHF6, VAPB, DNAJB14, PPTC7, FAM32A, PCDHGB1,
FSTL1, IDH2, DAB2IP, MKRN1, TMED9, NUP98, MED13, MBOAT2, IP6K1, STBD1, KDM5C, FAM168B, AURKA, JMJD8, BPNT2, SAP30BP, TAF15

microRNA: hsa-miR-129-2-3p
